Organism: Mus musculus
Source: miEAA, miRTarBase mature

microRNAs (5):
- mmu-miR-290a-5p
- mmu-miR-292a-5p
- mmu-miR-3087-3p
- mmu-miR-3099-3p
- mmu-miR-3470b

microRNA set: Hccs
